# arthrogryposis syndrome

Organism: Homo sapiens
Source: GenCC gene-disease validity submissions

Genes (3):
- ACTC1 (actin alpha cardiac muscle 1): moderate (autosomal dominant, University of Washington Center for Rare Disease Research (UW-CRDR)) PMID:37457373
- MYO9A (myosin IXA): limited (unknown, ClinGen)
- STXBP3 (syntaxin binding protein 3): limited (autosomal recessive, LiferaOmics) PMID:31130284 PMID:39504961

Identifier: MONDO:0015225
